Neurofibrillary_tangle
Homo sapiens, Enrichr library Jensen TISSUES

Set type: genes or proteins expressed in a tissue or cell type
Resource: http://tissues.jensenlab.org/

Genes (27):
- TARDBP (TAR DNA binding protein)
- DPYSL2 (dihydropyrimidinase like 2)
- MAPT (microtubule associated protein tau)
- BACE1 (beta-secretase 1)
- PSEN1 (presenilin 1)
- APOE (apolipoprotein E)
- TTBK1 (tau tubulin kinase 1)
- CHAT (choline O-acetyltransferase)
- SNCA (synuclein alpha)
- ITM2B (integral membrane protein 2B)
- SYP (synaptophysin)
- BCHE (butyrylcholinesterase)
- PHF1 (PHD finger protein 1)
- APP (amyloid beta precursor protein)
- PANK2 (pantothenate kinase 2)
- KCNMB2 (potassium calcium-activated channel subfamily M regulatory beta subunit 2)
- CA4 (carbonic anhydrase 4)
- PHYHD1 (phytanoyl-CoA dioxygenase domain containing 1)
- PSEN2 (presenilin 2)
- PTPA (protein phosphatase 2 phosphatase activator)
- RD3 (RD3 regulator of GUCY2D)
- YWHAQ (tyrosine 3-monooxygenase/tryptophan 5-monooxygenase activation protein theta)
- PRNP (prion protein (Kanno blood group))
- CDK5 (cyclin dependent kinase 5)
- GSK3A (glycogen synthase kinase 3 alpha)
- ACHE (acetylcholinesterase (Yt blood group))
- GSK3B (glycogen synthase kinase 3 beta)
